Set: PMC4288173-supp Gku1278 nar-02107-v-2014-File010.xlsx-Up-Regulated Genes-Total
Species: Homo sapiens
Database: Enrichr library Rummagene signatures
Study: PMC4288173
Set type: gene sets mined from supplementary tables of open-access papers
Resource: https://rummagene.com/

Labelled up (1131):
AACS, AARSD1, ABCA2, ABCA3, ABCC10, ABCD4, ABI1, ABTB1, ACADS, ACADVL, ACAP3, ACBD5, ACD, ACOT9, ACOX1, ACSL3, ACSS2, ACTR1B, ACY1, ACYP1, ADCY6, ADGRG6, ADNP, ADPRM, AFTPH,
AGAP1, AGO1, AGO2, AGRN, AHR, AJUBA, AK3, AKAP10, AKAP11, AKAP13, AKAP9, ALDH16A1, ALG13, ALPL, AMPD2, ANK3, ANKMY2, ANKRD13D, ANKRD16, ANKRD50, ANKRD52, ANKRD6, ANKZF1, ANXA3, AP1G2,
AP2A1, AP5Z1, APAF1, APBA3, APBB1, APBB2, APBB3, APC, APLP1, AQR, ARAP1, ARFGEF2, ARHGAP17, ARHGAP19, ARHGAP32, ARHGAP33, ARHGAP42, ARHGAP5, ARHGAP8, ARHGEF10L, ARHGEF2, ARHGEF9, ARID4A, ARID4B, ARID5B,
ARL5B, ARMC8, ARMCX1, ARMCX5, ARMCX6, ASCC3, ASH1L, ASL, ATAD5, ATE1, ATF7IP, ATF7IP2, ATG2A, ATG4A, ATL2, ATL3, ATM, ATP11B, ATP13A3, ATP5F1D, ATRN, ATRX, ATXN3, ATXN7, AUTS2,
AZIN1, B3GNT2, BACH1, BBX, BCAM, BCKDHA, BCL11A, BDNF, BDP1, BECN1, BICC1, BICRA, BIRC8, BLTP3B, BMP4, BPTF, BRAF, BRCA2, BRD10, BRD9, BRF1, BROX, BTN2A1, BTN2A2, BTN2A3P,
CABIN1, CABYR, CACNB3, CACTIN, CAD, CALCOCO1, CAMK2N2, CAMSAP1, CAMSAP3, CAPRIN2, CARD10, CARS1, CASK, CASKIN2, CASP4, CASP5, CASP8, CASP8AP2, CAV2, CAVIN1, CBX7, CCBE1, CCDC126, CCDC150, CCDC18,
CCDC57, CCDC61, CCDC66, CCDC91, CCDC93, CCN1, CCNDBP1, CCP110, CCS, CCSER2, CD109, CD24, CD44, CD55, CDC25C, CDC42EP3, CDH13, CDK11A, CDK11B, CDK14, CDK5R1, CDK5RAP3, CELF2, CEMIP2, CENATAC,
CEP152, CEP250, CEP295, CEP350, CEP43, CEP97, CES3, CFAP251, CHD2, CHD3, CHD8, CHFR, CHIC1, CHKA, CHKB, CHML, CHN1, CHPF, CHTF18, CHTOP, CIAO2A, CIT, CLASP1, CLASP2, CLCN2,
CLCN6, CLIP1, CLK1, CLK2, CLOCK, CLSPN, CNN1, CNN2, CNTRL, CNTROB, COL12A1, COQ8B, CORO1B, CPEB4, CPSF1, CPSF4, CPT1B, CRAMP1, CREB3L2, CREB3L4, CREBRF, CRIM1, CRY2, CSNK1G3, CSPP1,
CSTF3, CTDSPL, CTDSPL2, CTSL, CTSV, CUL2, CUL7, CYRIB, CYTH3, DALRD3, DCAF17, DDAH1, DDX11, DDX11L8, DDX12P, DDX39A, DDX41, DDX49, DENND2B, DENND4A, DEPDC5, DERL3, DGAT1, DICER1, DLC1,
DLG1, DMKN, DMPK, DNAJB14, DNAJB9, DNAJC21, DNAJC3, DNMT1, DNMT3A, DOCK7, DPP8, DPYSL4, DRC4, DROSHA, DSTYK, DTX3, DYRK1A, DYRK1B, EDA, EEIG2, EGFR, EIF2AK3, EIF2B4, ELAPOR2, ELF1,
ELFN2, ELL2, ELMO2, ELMOD3, ENO2, ENOX1, ENTPD4, EP300, EPB41L5, EPHA4, ERBB2, ERC1, ERCC2, ERCC6, ERLIN1, ESCO1, ESPL1, ETV3, EXOC6B, EZH1, F11R, FAAH, FADS3, FAM114A1, FAM120C,
FAM135A, FAM184A, FAM193A, FAM76A, FANCD2, FANCE, FANCG, FBF1, FBXL6, FBXO11, FBXO33, FBXO34, FBXO38, FBXW11, FBXW7, FCHO2, FCSK, FDXR, FEM1C, FGFR2, FHIP1B, FHIP2A, FIBP, FICD, FKBP11,
FLII, FLNA, FLNC, FLT1, FLT3LG, FMR1, FN1, FN3K, FNBP1L, FNDC3B, FNIP1, FOXJ3, FOXN3, FOXRED1, FRS2, FSD1L, FSTL3, FTH1, FUBP1, FXR1, FYTTD1, G2E3, G3BP2, GAA, GAB2,
GAB4, GABPB1, GADD45A, GALK1, GALT, GATAD2B, GCA, GCC2, GCH1, GDAP1, GEN1, GFUS, GGA3, GGT7, GIGYF1, GINS3, GIT2, GLIS2, GLIS3, GMCL1, GMCL2, GNA13, GNG11, GOLGA4, GON4L,
GORAB, GOSR1, GPATCH2L, GPATCH8, GPBP1, GPC1, GPR107, GPR108, GPRC5A, GPRIN1, GRAMD4, GRIPAP1, GRK2, GSPT2, GTF2E1, GTF2IRD1, GUSB, H1-0, H2BC13, HACE1, HAUS8, HBA1, HBA2, HDAC1, HDAC10,
HECA, HECTD2, HECTD3, HEG1, HELZ, HID1, HIP1R, HIPK1, HIPK3, HIVEP1, HLTF, HMG20B, HMGN3, HMGXB4, HNRNPA1, HNRNPA1L2, HNRNPA1L3, HNRNPH2, HOOK1, HOOK2, HSF2, HSPB1, HYOU1, IFI27, IFI27L1,
IFI27L2, IFT74, IGSF1, IL11RA, IL18BP, ILK, IMMP1L, IMPACT, ING3, INO80, INPP5B, INPP5E, INTS1, INTS11, INTS2, INTS6, INVS, IPO13, IPO4, IQGAP3, IRAK4, IRF7, ITPRIPL2, ITSN2, JARID2,
JAZF1, JDP2, JMJD1C, JMJD7, JMY, JRK, JRKL, KAT6A, KATNAL1, KCTD9, KDM5A, KDM6B, KIAA0232, KIF13B, KIF16B, KIF20B, KIF23, KIFC2, KIFC3, KITLG, KLC2, KLC3, KLC4, KLF4, KLHL11,
KLHL36, KMT2E, KRT17, L1CAM, LAMA5, LAMB2, LARP1B, LATS1, LCAT, LEPR, LETM2, LETMD1, LFNG, LIF, LIFR, LIG1, LIG4, LIME1, LIMK2, LIMS1, LIMS2, LINS1, LLGL1, LMBRD2, LNPEP,
LONP1, LOXL4, LPIN3, LPXN, LRIF1, LRIG2, LRP6, LRRC1, LRRC45, LRRC8A, LRSAM1, LSR, LTBP1, LUC7L3, LUZP1, LYPD6, LYSMD1, MAFG, MAGEH1, MAGI3, MAN2A1, MAN2B1, MAP3K13, MAP3K15, MAP3K2,
MAP3K4, MAP3K7, MAP4K2, MAPK11, MAPK7, MAPK8, MAPK8IP2, MAPK8IP3, MAST2, MATN2, MBNL1, MBOAT7, MCM3AP, MCM9, MCOLN1, MCRS1, MED12, MED13, MED15, MED23, METTL25B, METTL26, MFGE8, MGA, MGAT4B,
MGRN1, MIB1, MIB2, MIER1, MLF1, MMS19, MOB1B, MPND, MPP3, MPRIP, MRM1, MRPL33, MRTFB, MSTO1, MTF1, MTMR3, MTUS1, MTX3, MXD1, MYADM, MYBL1, MYNN, MYO1C, MYO5A, MYO9A,
MYO9B, MYOF, MYORG, N4BP2, N4BP2L2, NAA35, NADK, NADK2, NAPB, NAPRT, NAV2, NCAPH2, NCOA1, NCOA6, NCSTN, NECAP1, NECAP2, NEDD4L, NEK7, NF1, NF2, NFAT5, NFE2L2, NFKB2, NFKBIB,
NHLH2, NHLRC3, NIF3L1, NIPBL, NKTR, NME1-NME2, NME2, NME2P1, NPNT, NPPB, NPRL2, NR1H3, NR2C2, NR3C1, NR6A1, NSD1, NSD3, NSMAF, NTF3, NTN4, NUAK1, NUF2, OAS3, OBSL1, OCLN,
ODF2L, OGFRL1, OPA1, OSBPL3, OTUD3, OXR1, OXSR1, P2RX5, P3H1, P4HA2, P4HTM, PABPC1L, PABPC4L, PAIP1, PALB2, PALLD, PAN2, PANK3, PARD3, PARP6, PAWR, PAX3, PBRM1, PCF11, PCNT,
PCSK7, PDCD10, PDE4DIP, PDGFC, PDIA5, PDLIM7, PDPK1, PDPK2P, PDPR, PDS5B, PER3, PFKL, PHACTR2, PHF20L1, PHF6, PHF7, PHF8, PHIP, PHLDB1, PHLPP2, PHTF2, PHYKPL, PI4KA, PIDD1, PIEZO1,
PIH1D1, PIK3CA, PIK3R2, PILRB, PITPNM1, PKN3, PLCB1, PLCB3, PLCL2, PLD2, PLEKHA3, PLK2, PLXNA3, PLXNB2, PLXND1, PNISR, PNKP, POLD1, POLG, PPARGC1B, PPFIA3, PPHLN1, PPIG, PPM1A, PPM1M,
PPP1R12A, PPP1R12C, PPP1R13L, PPP1R1C, PPP2R3A, PPP4R1, PPP6R2, PRAG1, PRDM2, PRICKLE1, PRKAA1, PRKAA2, PRKAB2, PRKAG2, PRKCD, PRKCSH, PRKCZ, PRKD2, PRMT2, PRMT7, PROK2, PROSER1, PRPF40B, PRR11, PRR14L,
PSD3, PSMD10, PTAR1, PTGES3L-AARSD1, PTPN23, PTPN4, PURB, PYGO1, RAB23, RAD17, RAD54L2, RALGPS1, RANBP6, RASA1, RASA2, RASAL2, RASGEF1A, RASSF1, RASSF8, RB1CC1, RBAK, RBBP6, RBL1, RBM12B, RBM15,
RBM34, RBM5, RBM6, RC3H1, RC3H2, RDM1, RECK, RECQL4, RECQL5, REEP3, RERE, RESF1, REST, REV1, REV3L, RFNG, RFX7, RFXANK, RHBDF1, RHBDF2, RIC1, RICTOR, RIF1, RIPOR1, RLF,
RLN1, RLN2, RMND5B, RNF103, RNF123, RNF145, RNF19A, RNF19B, RNF216, RNF31, RNF38, RNPC3, RNPEPL1, RO60, RPS6KA1, RRAGB, RRM2B, RSBN1, RSF1, RSRC1, RSRP1, RTEL1, RTL8A, RTL8B, RTL8C,
RTN2, RTN4R, RUFY1, RUNX1, RUNX1T1, RUNX2, RWDD1, RWDD3, S100A13, S100PBP, SALL3, SAMD4A, SAMD8, SAMTOR, SAP130, SARM1, SARS2, SAXO6, SBF1, SBNO1, SBNO2, SCAMP5, SCFD1, SCML2, SCRIB,
SDC4, SEC24A, SEC24D, SECISBP2L, SELENBP1, SENP7, SERTAD2, SETD2, SETD4, SETMAR, SFI1, SGK1, SGMS2, SGO2, SGSM3, SH2B3, SH3BP2, SHARPIN, SIDT2, SIK3, SIN3A, SIPA1, SIPA1L1, SKIL, SLC11A2,
SLC12A4, SLC26A11, SLC2A14, SLC2A3, SLC30A7, SLC35D1, SLC37A3, SLC38A3, SLC41A3, SLC44A2, SLC4A2, SLC4A7, SLC75A1, SLF2, SLTM, SLX1A, SLX1B, SLX4IP, SMAD3, SMAD7, SMARCA1, SMARCA2, SMC5, SMG1, SMOX,
SMPD4, SMTN, SMURF1, SMURF2, SMYD3, SNRK, SNX5, SOCS5, SOCS7, SOD2, SON, SORT1, SP100, SP3, SPATA20, SPIN4, SPIRE2, SPOPL, SPTAN1, SREBF1, SRGAP2, SRPRA, SRSF11, SRSF6, SSH2,
STAG1, STAG2, STARD4, STAT3, STK3, STRIP1, STRN3, STX2, STXBP2, STXBP6, SUGP2, SULT4A1, SURF1, SUSD1, SWT1, SYBU, SYCP2L, SYDE2, SYNGR3, SYNJ2, SYP, SYPL1, SYVN1, TAB3, TAF1C,
TAF3, TAGLN, TANC2, TAOK1, TASP1, TBC1D12, TBC1D17, TBC1D2B, TBL1XR1, TCEA2, TCEAL1, TCEAL9, TCF12, TCF25, TCIRG1, TEAD4, TEF, TENT2, TESK1, TET1, TFRC, TGFB1I1, TGFBR2, TGFBR3, THOC6,
THUMPD2, TIAL1, TIPARP, TJP1, TLCD5, TLK1, TLN1, TMC6, TMCC1, TMEM116, TMEM120A, TMEM128, TMEM129, TMEM131L, TMEM178A, TMEM209, TMEM25, TMEM63A, TMEM94, TNFRSF10A, TNFRSF10B, TNFRSF10C, TNFRSF10D, TNFRSF19, TNNC1,
TNRC6A, TNRC6B, TNS3, TONSL, TOP1MT, TP73, TPM1, TPPP, TRAF3IP2, TRAF7, TRIM13, TRIM23, TRIM58, TRIQK, TRPC4AP, TSC2, TSPAN4, TTC23, TTC27, TTC28, TTC32, TTK, TUB, TUBB3, TUBG2,
TUBGCP6, TUG1, TUT7, TWSG1, TXNIP, UAP1L1, UBE2D1, UBE2D3, UBE2Q2, UBR1, UBR2, UBXN6, UGCG, UHMK1, ULK1, ULK3, UPF2, URI1, USE1, USP19, USP20, USP31, USP8, USPL1, VAMP2,
VCPIP1, VGLL4, VLDLR, VPS28, VPS50, WDR18, WDR24, WDR44, WDR47, WDR62, WDR76, WDR81, WDR83, WIPI1, WWP2, XIAP, XPO4, XRCC1, XRN1, YJEFN3, YJU2B, YOD1, YPEL2, YY1AP1, ZBTB17,
ZBTB21, ZBTB34, ZBTB38, ZBTB43, ZBTB5, ZC3H12A, ZDBF2, ZDHHC17, ZEB2, ZFAND6, ZFHX3, ZFP28, ZFP30, ZFP62, ZFP82, ZFPM2, ZFR2, ZFYVE1, ZFYVE27, ZKSCAN2, ZKSCAN5, ZMAT3, ZMYM2, ZMYM5, ZMYND8,
ZNF107, ZNF112, ZNF12, ZNF124, ZNF136, ZNF180, ZNF182, ZNF184, ZNF189, ZNF2, ZNF202, ZNF208, ZNF266, ZNF267, ZNF268, ZNF276, ZNF280B, ZNF280C, ZNF292, ZNF317, ZNF329, ZNF365, ZNF436, ZNF462, ZNF473,
ZNF484, ZNF507, ZNF518A, ZNF518B, ZNF551, ZNF561, ZNF562, ZNF605, ZNF608, ZNF628, ZNF638, ZNF644, ZNF646, ZNF652, ZNF670, ZNF692, ZNF729, ZNF780A, ZNF800, ZNF878, ZNF880, ZNF91, ZNF99, ZNFX1, ZNRF3,
ZRSR2, ZRSR2P1, ZSCAN12, ZSCAN29, ZSWIM8, ZWINT
